TEPOXALIN
Homo sapiens, Harmonizome dataset DGIdb Drug Targets 2026

A hydroxamic acid obtained by formal condensation of the carboxy group of 3-[5-(4-chlorophenyl)-1-(4-methoxyphenyl)pyrazol-3-yl]propanoic acid with the amino group of N-methylhydroxylamine. It is used in veterinary medicine for the control of pain and inflammation caused by musculoskeletal disorders such as hip dysplasia and arthritis in dogs. (Chemical Entities of Biological Interest Ontology, CHEBI_76277)

Link: https://dgidb.org/results?searchType=drug&searchTerms=TEPOXALIN
Set type: drug
Association: protein-drug associations by data aggregation and curation
Measurement: association by data aggregation

Genes (4):
IL4 ALOX5 PTGS1 PTGS2
